Transcription factor: ZNF571 (zinc finger protein 571)
Species: Homo sapiens
Database: ChEA3 tissue library, muscle
Content: genes co-expressed with the factor in samples of this tissue

Co-expressed genes (300):
DYNAP TPH2 CCDC30 RP11-646I6.3 CTD-2311M21.2 ERVW-1 CTD-2554C21.2 IGFL4 GLB1L3 C12orf76 FBXO15 ZNF480 B4GALNT2 NOPCHAP1 FCRL5 TEX9 ATXN3 MTRFR INO80C FAM47E INTU C4BPB ADAM32 CLLU1 CCDC125
LCLAT1 NXNL2 ZNF519 FBXO24 ZNF562 HLA-DQA1 SIGLEC8 CECR7 PGBD2 AL023806.1 SULT1C5P SLC14A2 GOLGA2P5 CFAP69 CLN5 TRAPPC3L ZNF471 KIAA1328 SLC27A5 PLEKHD1 FAM228B ABHD12B ALG11 PRDM7 CCDC169
CYB5R4 STK33 GSTO2 TIGD1 KLRD1 SLFN12L DDHD1 SRD5A1 SPEF2 ACSM2A ADH4 RPAP2 RP11-169L17.3 KYNU CCDC122 LRRK1 ZDHHC15 PDE6A FRK ZNF37A GALR1 ZSCAN30 OLA1P3 TESPA1 CCDC148
NIBAN3 IQCF3 CYP46A1 ZNF585A EFHC1 AKR1B15 HLA-L SPATA6L ZNF780A TTC34 NPAP1 TPK1 ADGRF1 CHP2 FGF13 WHAMMP2 CCDC171 RP11-536C10.3 HELB SLC35F4 ZNF670-ZNF695 ZNF493 CYP3A5 RP11-124L9.2 POTEC
B3GAT1 CFAP92 WHAMMP3 TPM3P9 REDIC1 CSMD3 DELEC1 KLHL6 RP11-455G16.1 ZNF37BP C12orf60 UNC80 RP11-74M13.4 CPN2 RP11-308D16.2 FSIP2 PATE4 SSTR2 WDR93 SCN1A CCDC144A ACSBG1 UTS2B TMC2 XRCC2
MTO1 SFT2D2 CDKL5 AC008072.1 CEP43 CYB5R5 MIPOL1 SLC22A25 ZNF200 POU5F2 MMS22L WTIP FAM241A MAGI2 RDH16 ATP9B RP11-386I23.1 RP11-749H20.3 IYD HSD17B2 EFCAB3 IKZF3 APOL4 FCRL3 ZC3H11D
WDPCP KPNA5 TMEM236 ZKSCAN3 OR7D2 MAB21L3 POU2AF1 RP11-307A17.2 RSU1P2 FAM221A SCML4 KLF8 ASTN2 CA5B ODF2L NME7 PCDHA4 NANOGP1 ARHGAP15 DPY19L2P2 HHLA1 ANXA13 USH2A CHMP1B2P ANKLE1
ITK SUCLG2P4 ZNF224 RASEF ZNF793 GVQW1 CD226 TCAF2 ANKRD36BP2 SPTLC3 KIR3DX1 SULT1B1 EPPIN ASB3 SHC4 GOLGA2P11 AP002962.1 ATP10B FOXL2NB ZNF347 MOBP SERPINA10 ZNF470 THUMPD1 ZNF26
BLOC1S6 TBC1D32 ACSM2B CFL1P1 SCG3 PDZD9 GABRR3 RP11-226E21.4 ORC4 DCDC1 RP11-626K17.5 SZT2 PARP15 RP11-10O17.1 TPTE2P2 RP1-274L7.4 CHIAP2 GALNTL5 TMEM212 UGT1A1 KCNV1 SCIN TOGARAM2 OPHN1 ZNF445
RGS13 TMEM45A HTN1 ZNF891 NPFFR1 XKR4 FRRS1L KIAA2012 PTPRVP ANKRD20A3P C2orf81 CNGB3 ADAMTSL3 ZNF773 C8orf34 KIF6 PLA2G4D CAPS2 MCF2L2 TBC1D8B EXD1 RGR REL OPRM1 SMAD2
HINFP TMPRSS3 ST18 HTRA4 CLEC2D TMEM192 FCRL4 CA5A AMER2 RP11-241F15.3 RFX4 CRYBB2P1 SCGB3A2 POC1B PPP5D1P PUS7L SFXN2 CYLC1 HRG AC125634.1 FMO5 ACTR3BP2 FAM227A SACK1F RILPL2
ADGRG4 DNAH7 ZNF355P ZNF382 FRG2DP SLC17A3 NTRK3 EYS ZNF660 ZPBP2 LTO1 CFAP54 ARMC3 ZNF426 ANKEF1 RGSL1 RP11-111M22.2 SLC44A3-AS1 RAD51D FTO SPATA31D5P EFCAB12 ZNF788P OR2H1 CYP2E1
